# basophil chemotaxis (GO:0002575)

Organism: Rattus norvegicus
Source: miEAA, GO Annotations indirect mature

microRNAs (4):
- rno-miR-150-5p
- rno-miR-203a-3p
- rno-miR-29b-3p
- rno-miR-29a-3p
